autosomal recessive nonsyndromic deafness 39
Xenopus tropicalis, Alliance of Genome Resources disease annotations

An autosomal recessive nonsyndromic deafness that is characterized by prelingual onset with severe to profound, downsloping hearing loss and has material basis in mutation in the HGF gene on chromosome 7q21.

Identifier: DOID:0110497
Synonyms: autosomal recessive deafness 39; AUTOSOMAL RECESSIVE NONSYNDROMIC HEARING LOSS 39; DFNB39
Parent terms: is a autosomal recessive nonsyndromic deafness
Evidence codes: IEA electronic annotation

Associated genes (1):
- hgf (hepatocyte growth factor): implicated via orthology, IEA based on HGF (Hsa), Hgf (Mmu)
